Organism: Mus musculus
Source: Gene Ontology annotations
Aspect: biological process
Evidence codes: IMP mutant phenotype; ISO sequence orthology

Genes annotated directly (2):
- Hmox1 (heme oxygenase 1): involved in, ISO
- Bcl6 (B cell leukemia/lymphoma 6): acts upstream of or within, IMP (negatively regulates mast cell cytokine production) PMID:15950739

GO term: negative regulation of mast cell cytokine production
Any process that stops, prevents, or reduces the frequency, rate, or extent of mast cell cytokine production.
Identifier: GO:0032764
Synonyms: down regulation of mast cell cytokine production; down-regulation of mast cell cytokine production; downregulation of mast cell cytokine production
Parent terms: is a negative regulation of cytokine production involved in immune response; is a regulation of mast cell cytokine production
Regulates: negatively regulates mast cell cytokine production
